GO term: pyruvate catabolic process
Species: Aspergillus nidulans FGSC A4
Database: Gene Ontology annotations
Description: The chemical reactions and pathways resulting in the breakdown of pyruvate, 2-oxopropanoate.
Identifier: GO:0042867
Synonyms: pyruvate breakdown; pyruvate catabolism; pyruvate degradation
Parent terms: is a pyruvate metabolic process; is a monocarboxylic acid catabolic process
Child terms with annotated genes: pyruvate fermentation (2)
Aspect: biological process
Evidence codes: IMP mutant phenotype

Genes annotated directly (2):
- ANIA_05162 (pyruvate dehydrogenase (acetyl-transferring) subunit E1 alpha pdhB): acts upstream of or within, IMP PMID:321417
- ANIA_06708 (dihydrolipoyllysine-residue acetyltransferase pdhA): acts upstream of or within, IMP PMID:321417

Further genes annotated to more specific terms (2):
ANIA_02158 ANIA_09288
